Gene set: PMC6978517-41467 2019 14262 MOESM4 ESM.xls-Down-regulated genes-Unnamed 8
Species: Homo sapiens
Database: Enrichr library Rummagene signatures
Study: PMC6978517
Set type: gene sets mined from supplementary tables of open-access papers
Resource: https://rummagene.com/

Labelled down (763):
ABCC5, ABLIM1, ACAA1, ACP2, ACTR2, ACTR3, ADAM10, ADAMTS15, ADCY1, ADD3, ADI1, ADRM1, AFAP1L2, AGFG2, AGPAT2, AGPAT3, AGPS, AHCYL2, AHR, AIMP2, AKAP1, AKAP9, AKT1S1, ALDH16A1, ALDH3A1,
ALDH3B1, ALDH4A1, ALG8, ALKBH3, ALPG, ALPI, ALPP, ANKEF1, ANKMY2, ANP32A, ANP32CP, ANXA1, ANXA11, ANXA4, AP1S3, AP5Z1, ARFGEF1, ARHGAP1, ARHGAP18, ARHGEF12, ARHGEF37, ARPC1B, ARPC3, ASB9, ASCC3,
ASNSD1, ATL3, ATP11A, ATP2A3, ATP2B4, ATP5F1E, ATP5F1EP2, ATP5MC3, ATP5MG, ATP5MGL, ATP6V0E1, ATP6V0E2, ATPSCKMT, ATRX, ATXN7L3, BACE1, BAD, BAG1, BAZ1B, BAZ2B, BCKDHB, BCL11B, BCL9, BLOC1S2, BLTP2,
BMP7, BMPR2, BRAT1, BRCA1, BRCC3, BRSK2, BTNL9, C2CD3, CACHD1, CACNB3, CAMK2G, CAPN1, CARD6, CARMIL1, CASK, CASKIN2, CASP2, CASP6, CCDC186, CCDC47, CCDC82, CCDC90B, CCDC93, CCNE1, CCNYL1,
CCNYL2, CCNYL3, CD164, CD2AP, CD74, CDC42BPG, CDC73, CDH1, CDIN1, CDK14, CDK5, CDKN1A, CDYL2, CFAP44, CFAP68, CFI, CFL1, CGN, CHCHD5, CHD3, CHD9, CHEK1, CHPF, CHPF2, CHRNA10,
CHRNA5, CHST12, CKMT1A, CKMT1B, CLASP1, CLDN1, CLN6, CLTB, CMBL, CNNM1, CNP, CNTNAP3, CNTNAP3B, CNTNAP3C, COBLL1, COMMD9, CORO1B, COXFA4, CPA4, CPSF7, CPVL, CRACDL, CREB3, CROT, CRYBG3,
CTNND1, CTSD, CWC15, CWF19L2, CYB561A3, CYB5D1, CYP2S1, CYP4V2, CYSRT1, DAB2IP, DBI, DBNL, DCTN1, DDT, DDTL, DDX18, DDX31, DDX49, DDX6, DECR1, DEK, DGKA, DHCR24, DHX40, DHX9,
DNAAF5, DNAJB6, DNAJC5, DNER, DOCK3, DOCK5, DOK3, DOP1A, DPP3, DPY19L1, DPYSL2, DSP, DTWD2, DUSP14, DYNC2H1, DYNC2I2, DYNLL2, ECE1, ECHS1, EEF1A2, EEIG1, EGFL7, EHD3, EHMT1, EI24,
EIF2AK1, EIF3J, ELF3, ELF4, ELOA, EMC10, EMP1, EPB41L1, EPB41L4A, EPC2, EPHA4, EPHB6, EPS8L2, EVPL, EXOC6B, F2R, F2RL1, FADD, FAH, FAM13B, FAM171B, FAM50B, FAM89B, FASTK, FBXO28,
FDX1, FERMT1, FIS1, FNBP1L, FOXA1, FOXC1, FRK, FRMD4B, FRMD8, FRMD8P1, FZD1, G6PC3, GAD1, GALNT12, GALNT18, GALNT7, GANC, GBA1, GCC2, GFM1, GJB5, GLT8D2, GLUL, GMPR, GNE,
GORASP2, GPR137, GPR39, GPRC5B, GPRC5C, GRIP1, GSTCD, GTF2A1, GTF3A, GTF3C6, H1-2, H2AC4, H2AC8, H2AX, H2BC13, H2BC5, HAT1, HDAC1, HELZ, HIGD1A, HINT2, HLA-DMA, HLA-DRA, HM13, HMBS,
HOXA1, HOXA2, HOXA7, HOXB3, HOXB4, HOXD10, HOXD13, HOXD9, HRAS, HS6ST1, HSD17B12, IDE, IDH1, IFIH1, IFIT2, IFIT3, IFITM2, IFITM3, IFT22, IFT46, IGFBP3, IGFBP6, IL36R, INA, INTS1,
INTS4, INTS5, IQCE, IRAK4, IRF1, IRX3, ITGA6, ITM2C, ITPK1, JPH3, JPT1, JUP, KCNK1, KCTD21, KDM4C, KDM6A, KIAA1217, KLF3, KLF4, KLHL7, KMT2A, KMT2C, KRCC1, KRT15, KRT18,
KRT19, KRT6A, KRT6B, KRT6C, KRT8, KTN1, L3MBTL2, L3MBTL3, LAMA5, LAPTM4A, LASP1, LBH, LCMT2, LDAH, LGALS3BP, LGR6, LIPA, LMBR1, LMBRD1, LMBRD2, LNPEP, LNPK, LRBA, LRRFIP1, LY6D,
MAD1L1, MAGI1, MAP4K4, MAPK11, MAPRE2, MARCHF7, MARVELD2, MB21D2, MBNL3, MBOAT7, MCCC1, MCM6, MCU, MEA1, MECOM, MED17, MEGF8, MEIS2, METTL8, METTL9, MFSD1, MFSD6, MISP, MMP17, MNDA,
MPDU1, MRM2, MRPL21, MSH3, MST1R, MTHFD1, MUC1, MVP, MYH14, MYLIP, MYO1B, MYO5C, MYOF, NAB1, NACC2, NAPA, NAPEPLD, NBEAL1, NCEH1, NCOR2, NDFIP2, NDUFAF8, NDUFC2, NDUFC2-KCTD14, NECTIN1,
NEFL, NEMP2, NETO2, NFE2L1, NFE2L2, NFRKB, NFU1, NIFK, NMI, NOTCH1, NPAS1, NPAT, NR2F1, NR3C1, NRG4, NRSN2, NT5C3A, NUP160, NVL, OAS1, OAS2, ORC4, ORMDL1, OSBPL11, OSBPL7,
OTUB1, OTULINL, OXCT1, PAFAH1B2, PALS1, PANX1, PAPSS2, PARP4, PARP9, PARVA, PBX1, PCDH1, PCDH7, PCSK1N, PCSK5, PCSK7, PCYOX1, PCYT1A, PDCD10, PDCD2, PDSS1, PELI2, PFKFB4, PGAP2, PGD,
PGRMC1, PHF12, PHF14, PHKB, PHLDB1, PICALM, PIK3C2B, PIK3R3, PINK1, PKIA, PKP2, PLCD3, PLCE1, PLCL2, PLXNB2, PLXNB3, PMS2, PNPO, POGLUT3, POLA2, POLR2L, POMP, PPM1B, PPM1L, PPP1R12C,
PPP2R1B, PRADC1, PRCP, PRDX5, PRELID1, PRICKLE4, PRKAA1, PRKAR1B, PRPF19, PRR15, PRXL2B, PSD4, PSMC2, PSMC3, PSMC5, PSMD1, PSMD12, PSMD14, PSMD2, PSME3, PSPH, PTGES, PTGR1, PTK6, PTPN13,
PTPN6, PTPRK, PTTG1IP, PYHIN1, RAB14, RAB38, RAD51C, RAET1E, RAET1G, RAET1L, RANBP2, RAPGEF1, RARG, RBCK1, RBM45, RBM6, RBPMS, RC3H1, RCL1, RDX, REEP1, RELCH, RFC2, RHOD, RHOV,
RIDA, RIF1, RIOK3, RIPK4, RMI1, RNF144B, RNF149, RNF167, RNF20, RNF214, RNF34, RNPEP, RPE, RPEL1, RPUSD4, RREB1, RRN3, RRN3P2, RTKN2, RXRA, S100A10, S100A14, S100A4, SACK1A, SAMD15,
SAMD9L, SASH1, SBDS, SCNN1A, SCRN1, SCRN3, SDC1, SDHA, SDHAF3, SDSL, SECTM1, SELENBP1, SEPTIN11, SEPTIN7, SERBP1, SERPINB5, SESN3, SF3B1, SGPL1, SH2D4A, SH3BGRL3, SH3BP4, SH3GL2, SH3KBP1, SHISA2,
SHROOM3, SHTN1, SIK2, SIRAL1, SIRT7, SLC12A9, SLC16A2, SLC1A3, SLC20A1, SLC25A12, SLC25A45, SLC27A4, SLC29A3, SLC2A1, SLC30A6, SLC35B3, SLC38A10, SLC39A1, SLC44A1, SLC45A4, SLC4A2, SLC52A3, SLC6A9, SLCO3A1, SLK,
SMC3, SMG6, SMG7, SMPD1, SMPDL3A, SNX13, SNX19, SORCS2, SP3, SPATS2L, SPINT1, SPOCK1, SPPL2A, SPTBN1, SPTBN5, SRBD1, SRD5A1, SREBF1, SRPX, SRRT, SSBP3, ST3GAL4, STAG1, STARD7, STIM1,
STRN, STXBP5, STYK1, SULF2, SUMF1, SUMF2, SUPT6H, SURF2, SYNE2, SYPL1, SYT17, SYTL4, TANC1, TANC2, TAPBPL, TBC1D13, TBCEL, TBL1X, TBL1XR1, TBL1Y, TC2N, TCTA, TDRD7, TEX261, TEX9,
TFR2, TGFBR3, THADA, THRB, TIAM1, TIMM8B, TINCR, TIRAP, TJP3, TKFC, TLE5, TLK1, TLN2, TLR3, TM7SF3, TM9SF3, TMEM109, TMEM116, TMEM123, TMEM126B, TMEM127, TMEM131, TMEM135, TMEM140, TMEM14B,
TMEM14C, TMEM14DP, TMEM14EP, TMEM245, TMEM59, TMX2, TNFRSF14, TNFRSF1A, TNFSF10, TNIK, TOMM40L, TOR4A, TPCN2, TPGS2, TPM3, TRAF4, TRAK1, TRAK2, TRIB2, TRIM14, TRIM26, TRIM29, TRIM62, TRIM66, TRIP6,
TSC22D3, TSPAN10, TSPAN13, TSPAN14, TTC9, TTYH3, UACA, UBE4A, UBR3, UBXN4, UCN2, UCP3, UMPS, UNC5B, UNC93B1, UROS, USP12, USP6NL, VOPP1, VPS11, VPS37B, VPS50, VSIG10, VSIR, VTI1A,
VWA8, WARS1, WBP1L, WDFY3, WFDC2, WIPI2, WNT10A, WWOX, XPO6, YAP1, ZC3H4, ZC3HAV1, ZDHHC13, ZDHHC14, ZDHHC21, ZDHHC5, ZFHX3, ZFR, ZHX1, ZNF107, ZNF189, ZNF208, ZNF267, ZNF408, ZNF467,
ZNF488, ZNF503, ZNF518A, ZNF609, ZNF729, ZNF780A, ZNF836, ZNF841, ZNF91, ZNF99, ZSCAN12, ZSCAN29, ZW10
